microRNA set: PHIP
Species: Homo sapiens
Database: miEAA, miRTarBase mature

microRNAs (38):
- hsa-miR-105-5p
- hsa-miR-1277-5p
- hsa-miR-129-5p
- hsa-miR-16-5p
- hsa-miR-186-5p
- hsa-miR-190a-3p
- hsa-miR-21-5p
- hsa-miR-218-5p
- hsa-miR-3133
- hsa-miR-3163
- hsa-miR-33a-3p
- hsa-miR-3616-5p
- hsa-miR-3680-3p
- hsa-miR-3924
- hsa-miR-4307
- hsa-miR-450b-5p
- hsa-miR-4524b-3p
- hsa-miR-4729
- hsa-miR-4762-5p
- hsa-miR-4795-5p
- hsa-miR-5011-5p
- hsa-miR-507
- hsa-miR-518a-5p
- hsa-miR-527
- hsa-miR-545-3p
- hsa-miR-548aw
- hsa-miR-548e-5p
- hsa-miR-551b-5p
- hsa-miR-557
- hsa-miR-5696
- hsa-miR-573
- hsa-miR-579-3p
- hsa-miR-6074
- hsa-miR-6083
- hsa-miR-664a-3p
- hsa-miR-664b-3p
- hsa-miR-760
- hsa-miR-7853-5p
